# Recurrent skin infections

Organism: Homo sapiens
Source: Enrichr library DisGeNET
Set type: genes associated with a disease
Resource: https://www.disgenet.org

Genes (26):
CD79A, CD79B, FERMT1, IGLL1, DSG1, BLNK, UROS, KRT14, IGHM, CHST14, PIK3R1, NFKB1, KRT5, TMC8, BTD, TCF3, ITGB4, LRRC8A, TMC6, GATA1, FERMT3, CFI, GJC2, KRT1, ITGA6,
ELANE
